Transcription factor: ZNF74 (zinc finger protein 74)
Species: Homo sapiens
Database: ChEA3 tissue library, circulatory
Content: genes co-expressed with the factor in samples of this tissue

Co-expressed genes (300):
DEAF1, TAOK2, VPS51, PRKAR1B, PNPLA6, ZNF282, TECPR1, SIPA1, THEM6, WSCD1, FBXL19, STK11, PPP1R26, CPSF1, PLCG1, ZBTB17, FLII, EPHB4, PWWP2B, DGKZ, TRAF7, TRIM65, BRF1, BCR, PACS2,
MAPK12, TRIM47, EEF2, SLC45A3, RABEP2, MAP3K3, NINL, ARVCF, EDC4, ZNF775, EHMT2, ZBED1, ZNF205, EPHB2, FRAT1, PPM1F, UNC45A, THAP11, SGSM2, MAP3K11, HIP1R, KEAP1, MPST, RGL2, ZSCAN2,
OPRL1, ACVRL1, FCSK, NISCH, CARD10, HTRA2, PEX10, ZNF76, FAAP100, CDH24, STK25, CUL9, HOXA6, PRRG2, WDR24, NUDT14, MMRN2, PLD2, STRIP1, LYL1, SH3TC1, ABHD17A, TBC1D16, ZNF496, TYK2,
BCAR1, PPP1R37, TOP3B, EGLN2, TLE2, INTS5, ZNF71, RBM10, MTA1, RGS19, CASTOR2, USP22, CAPN10, CDK9, RASIP1, ZNF79, TDRD10, SGSM3, ZFYVE19, MUS81, FRAT2, ATXN7L3, RP11-162P23.2, VILL, TSC2,
LLGL1, TSPAN15, PLEKHG4, OGFOD2, RNF40, GBGT1, RACK1, SHROOM2, KANK3, MAP4K2, RBM15B, TMEM25, FSCN1, ETNK2, NOA1, ZFTA, RGS12, TAF6L, TAMALIN, ARMC5, FAM43A, AGAP3, WDR13, TBC1D22A, GALK1,
HOXD3, TIE1, ZNF581, PLCB3, SLC12A9, SLC35E4, LEMD2, POLG, PPP4C, KIF26A, GPR162, WRNIP1, PLEKHG5, AKAP8L, CORO1B, GALE, TPGS1, EDEM2, SCRIB, FHOD1, ZSCAN16, SSBP4, COL18A1, SHC2, FAM171A2,
SCARF1, NARF, FAM53B, CACFD1, TIGD5, GFOD2, BTBD2, RPUSD4, DNM2, GID8, KLC4, ADAM15, HYAL2, FNDC11, TMEM102, BBC3, CYTH2, DAB2IP, ARAP3, PURG, NAPRT, ZNF524, BTBD6, ZNF346, PGS1,
NEURL4, CCNJL, RAB11FIP3, TSPAN9, UBTD1, RALGDS, EFNA4, CDH5, ACTG1, HSF1, PPP6R2, JAG2, NXN, ICAM2, FDXR, TUBGCP6, TRIM28, SELENOO, ZNF358, RHPN1, RITA1, TCF3, TLE1, GUCD1, HS1BP3,
SMARCD2, FBXL14, WDR6, IRF2BP1, TMEM121, FES, INKA1, CBX2, DCHS1, BORCS6, ZNF48, AARS2, MDFI, RP11-544M22.13, HOXB7, NTHL1, PATZ1, INPP5K, HOXB4, TRAPPC9, EXOC7, TM7SF2, CTDP1, DAPK3, ARRDC1,
TRMT2A, NECAP2, CADM4, ZNF768, ELMO3, ZNF771, ZNF792, FBLIM1, RNF31, LZTR1, ME3, MAN2C1, ADCK2, ST6GALNAC4, MED24, GSDMD, CAND2, E4F1, HOXA11, NME3, EHMT1, PAOX, ZNF672, DDB2, CRIP2,
CCM2L, DIPK1B, ROM1, LRP5, MVB12B, CDAN1, TMEM250, QARS, ARRB1, MMS19, LRRC45, JUP, SCRN2, CACNB3, GNAI2, MBD3, R3HCC1, PREX1, LRRC14, GRAP, B3GNT8, RAB3D, REPIN1, NBEAL2, MKNK2,
DHX30, EML3, SDCBP2, PIAS4, NUMA1, PTOV1, RAC3, CDC34, SEMA6C, ORAI2, BMP6, DOCK6, PFKL, SNAP47, PROCR, HOMER3, THSD1, SLC37A4, UCKL1, ZBTB22, ACTR1B, MEX3A, NADSYN1, XAB2, MAML3
